# hypoglossal nerve disease

Organism: Caenorhabditis elegans
Source: Alliance of Genome Resources disease annotations
Evidence codes: IEA electronic annotation

A glossopharyngeal nerve disease that is located in the hypoglossal nerve (twelfth cranial nerve).

Associated genes (13):
- daf-1 (Cell surface receptor daf-1): marker via orthology, IEA based on Acvr1b (Rno)
- egl-15 (Myoblast growth factor receptor egl-15;receptor protein-tyrosine kinase): marker via orthology, IEA based on Fgfr1 (Rno)
- kin-1 (cAMP-dependent protein kinase catalytic subunit): marker via orthology, IEA based on Prkaca (Rno), Prkacb (Rno)
- kin-10 (Casein kinase II subunit beta): marker via orthology, IEA based on Csnk2b (Rno)
- let-756 (Protein let-756): marker via orthology, IEA based on Fgf2 (Rno)
- nep-2 (Neprilysin-2): marker via orthology, IEA based on Mme (Rno)
- nep-3 (NEPrilysin metallopeptidase family): marker via orthology, IEA based on Mme (Rno)
- nep-6 (NEPrilysin metallopeptidase family): marker via orthology, IEA based on Mme (Rno)
- sma-2 (Dwarfin sma-2;MH2 domain-containing protein): marker via orthology, IEA based on Smad1 (Rno), Smad2 (Rno), Smad3 (Rno), Smad9 (Rno)
- sma-4 (Dwarfin sma-4;MH2 domain-containing protein): marker via orthology, IEA based on Smad4 (Rno)
- sma-6 (Serine/threonine-protein kinase receptor sma-6): marker via orthology, IEA based on Acvr1b (Rno)
- tag-68 (Mothers against decapentaplegic homolog): marker via orthology, IEA based on Smad7 (Rno)
- trxr-1 (Thioredoxin reductase 1;thioredoxin-disulfide reductase): marker via orthology, IEA based on Txnrd1 (Rno)

Identifier: DOID:13814
Synonyms: cranial nerve XII diseases; cranial nerve XII disorders; disorder of 12th nerve; disorder of hypoglossal [12th] nerve; disorder of hypoglossal nerve; disorder of XII nerve
Parent terms: is a glossopharyngeal nerve disease
